penis
Homo sapiens, Harmonizome dataset TISSUES Curated Tissue Protein Expression Evidence Scores

A male organ of copulation that in male mammals including humans usually functions as the channel by which urine leaves the body. (BRENDA Tissue and Enzyme Source Ontology, BTO_0000405)

Set type: tissue
Association: protein-tissue associations by integrating evidence from manual literature curation
Measurement: association by literature curation

Genes (63):
- GBP2 (guanylate binding protein 2)
- BDKRB2 (bradykinin receptor B2)
- SCEL (sciellin)
- DLX4 (distal-less homeobox 4)
- COL17A1 (collagen type XVII alpha 1 chain)
- GCLC (glutamate-cysteine ligase catalytic subunit)
- CNOT9 (CCR4-NOT transcription complex subunit 9)
- LTBP2 (latent transforming growth factor beta binding protein 2)
- FGF9 (fibroblast growth factor 9)
- TNFRSF10C (TNF receptor superfamily member 10c)
- PDGFRA (platelet derived growth factor receptor alpha)
- KRT10 (keratin 10)
- CCL13 (C-C motif chemokine ligand 13)
- SPINK6 (serine peptidase inhibitor Kazal type 6)
- FGFR1 (fibroblast growth factor receptor 1)
- CD86 (CD86 molecule)
- TRUB1 (TruB pseudouridine synthase family member 1)
- GSK3A (glycogen synthase kinase 3 alpha)
- FLG2 (filaggrin 2)
- DLX3 (distal-less homeobox 3)
- MGST1 (microsomal glutathione S-transferase 1)
- NFIB (nuclear factor I B)
- UBE2S (ubiquitin conjugating enzyme E2 S)
- ADH7 (alcohol dehydrogenase 7 (class IV), mu or sigma polypeptide)
- DSC3 (desmocollin 3)
- IFIT3 (interferon induced protein with tetratricopeptide repeats 3)
- MTHFD1 (methylenetetrahydrofolate dehydrogenase, cyclohydrolase and formyltetrahydrofolate synthetase 1)
- COL9A2 (collagen type IX alpha 2 chain)
- YY1 (YY1 transcription factor)
- TGM5 (transglutaminase 5)
- NFIX (nuclear factor I X)
- CDC123 (cell division cycle 123)
- EXOC4 (exocyst complex component 4)
- COA8 (cytochrome c oxidase assembly factor 8)
- DUSP6 (dual specificity phosphatase 6)
- DUSP1 (dual specificity phosphatase 1)
- TUBB (tubulin beta class I)
- CCL11 (C-C motif chemokine ligand 11)
- SCFD1 (sec1 family domain containing 1)
- CD44 (CD44 molecule (IN blood group))
- HMOX1 (heme oxygenase 1)
- CPOX (coproporphyrinogen oxidase)
- ABCC8 (ATP binding cassette subfamily C member 8)
- DSC1 (desmocollin 1)
- PDE3A (phosphodiesterase 3A)
- SERPING1 (serpin family G member 1)
- TGM3 (transglutaminase 3)
- DSP (desmoplakin)
- PTX3 (pentraxin 3)
- DSG1 (desmoglein 1)
- TNFRSF10D (TNF receptor superfamily member 10d)
- PCMT1 (protein-L-isoaspartate (D-aspartate) O-methyltransferase)
- PLXNC1 (plexin C1)
- TNFRSF10B (TNF receptor superfamily member 10b)
- FLG (filaggrin)
- PTPRK (protein tyrosine phosphatase receptor type K)
- AKT1 (AKT serine/threonine kinase 1)
- LORICRIN (loricrin cornified envelope precursor protein)
- CDSN (corneodesmosin)
- ARID5A (AT-rich interaction domain 5A)
- EGR1 (early growth response 1)
- ADGRE5 (adhesion G protein-coupled receptor E5)
- ARID5B (AT-rich interaction domain 5B)
